# ZNF266 (zinc finger protein 266)

Organism: Homo sapiens
Source: ChEA3 tissue library, cervix
Content: genes co-expressed with the factor in samples of this tissue

Co-expressed genes (300):
SAGE1, ZRANB2, PNISR, SRSF11, RP11-266L9.3, ACAD11, LUC7L3, NKTR, AC006130.4, MYSM1, CCDC54, ARGLU1, PTAR1, TIA1, SHOX2, KITLG, HNRNPDL, LUC7L2, ZMAT3, TRMT13, MAGOH2P, ANAPC4, IFT80, TRAF5, ABCD3,
RBM26, MTERF2, FBXO9, SEC22C, CRYGS, RP11-777F6.3, RP11-562I5.1, SNAP25, PAXBP1, PURB, SKIC3, YTHDC2, IGIP, TEX15, ADAT2, ARHGAP21, MSANTD2, RBM6, TLCD4-RWDD3, SAGE4P, ATP5F1AP10, TUBE1, ZNF248, ZGRF1, PURA,
AP000866.1, ZFP62, FUBP1, NUFIP2, ZC3H11A, SLC25A27, MTX3, POLG2, TTC3, FBXO43, PTPRM, PRP4K, MAT2A, DENND11, SLC5A3, PKN2, ZMYM2, USP45, AC013267.1, GGTA2P, DMXL1, WDR19, FRG1GP, BCKDHB, DCAF4L2,
RP11-474D14.2, RPL31P50, EPM2AIP1, PIKFYVE, ZNF207, KHDC4, BIVM, FRA10AC1, PRKD3, SENP6, FRG1FP, FHIP2A, GOLGA6L9, KLHL9, TTC21B, ZNF449, ZDHHC23, SMAD5, RAB6C, PRPF39, PCMTD2, LPIN1, MSANTD4, EFCAB7, DDX17,
PREPL, ZFC3H1, DCUN1D4, RNPC3, NHLRC3, ALG9, PTGR3, GOLGA4, ZNF831, ZNF300, ZNF621, ZNF326, CAPRIN2, RANBP6, JRKL, DDX42, USP33, DIO2, PNN, ZNF587, ZNF451, PLK2, LPGAT1, ZKSCAN1, VCPIP1,
ACKR4, ZNF37A, RANBP3L, C5orf24, PRKAA2, PANK3, HOXD10, RP11-417N10.3, SLC16A6P1, ZNF749, RPS27P25, ACAD8, CBR4, RBM12B, DYNC1LI2, CTAGE15, PAICSP5, PTCD3, AHSA2P, UBE2G2, ELK4, DDX5, IFT172, POLI, FBXO22,
WDR11, RGPD6, TASOR, SOCS5, NR2C1, LRP6, CEP290, VN1R83P, SLITRK5, VPS54, CKMT1A, ANGPT1, NEPNP, ZBTB26, SRGAP2C, ZSCAN9, CEP120, PRPF38B, SEC61A2, GSTT2, IGHVIII-44, DCAF16, FNBP4, AGL, RP11-446H18.1,
ZNF589, NAPB, CTC-360J11.4, ZNF623, ZNF655, TCERG1, SLC35A3, CCNYL2, ZBTB33, MFSD8, RP11-631M21.7, CAPN7, PPP4R3B, SLC37A3, OR4F7P, RP11-192M23.1, ZNF594, NBPF8, RBAK, DGKE, CLHC1, EXOC8, ZBED5, RBMXL1, FAR1,
TBCEL, PDE7A, TTC14, NEU3, KLHL31, ZNF572, SUGP2, HNRNPH1, TRIM52, CPSF6, DSCR8, SRSF1, PRKAB2, MON2, TPP2, RP11-673D15.9, MED23, RAVER2, LANCL1, CEP57, RBM5, MKLN1, TMTC4, RFXAP, FASTKD1,
ROCK2, MPHOSPH9, ZNF700, UBN2, SUV39H2, WDR26, TAF9BP2, POTEF, UPF3A, ZNF121, GCNT1P1, PDZD8, ZZZ3, RCOR3, RP11-536L3.4, RP11-562I5.2, CDHR3, RBL2, MBTD1, THOC1, RHOBTB1, MRPS25, SUPT20H, CKMT1B, AC008155.2,
ZKSCAN8, PHIP, RP11-241F15.1, RLIM, RP11-686D22.3, HNRNPA1P16, RBFOX2, TIGD2, TMEM170B, AC119403.1, CCDC66, MALT1, RP3-408N23.4, MTRF1, ARHGAP12, ZBTB44, DYRK2, RP11-219A15.1, COA5, HAUS3, RP11-521C10.1, ZNF680, ZNF852, CDCA7, METTL4,
MEMO1P1, SAMD8, ASB9P1, GOLGB1, MCF2, SYT15, ASB14, NCAM2, AC020915.2, PHF7, RP5-966M1.5, SCN1A, NDUFB4P6, CCDC50, PLA2G12A, GOPC, FAM219B, RIMBP3C, CELF1, AC024560.3, METAP1D, PTPN4, CIAO1, ZNF791, PMS2P6
